Organism: Homo sapiens
Source: DSigDB
Evidence: kinase inhibitor profiling, Roche panel

Targets (19):
- CDC7 (cell division cycle 7): Ki 2.51189 nM
- CDK2 (cyclin dependent kinase 2): Ki 1.58489 nM
- CDK7 (cyclin dependent kinase 7): Ki 3.16228 nM
- CDK9 (cyclin dependent kinase 9): Ki 1.99526 nM
- CLK2 (CDC like kinase 2): Ki 3.98107 nM
- DAPK3 (death associated protein kinase 3): Ki 12.5893 nM
- DYRK1A (dual specificity tyrosine phosphorylation regulated kinase 1A): Ki 6.30957 nM
- GSK3A (glycogen synthase kinase 3 alpha): Ki 12.5893 nM
- GSK3B (glycogen synthase kinase 3 beta): Ki 5.01187 nM
- JAK2 (Janus kinase 2): Ki 3.98107 nM
- JAK3 (Janus kinase 3): Ki 3.16228 nM
- MAP4K2 (mitogen-activated protein kinase kinase kinase kinase 2): Ki 1.99526 nM
- MAP4K5 (mitogen-activated protein kinase kinase kinase kinase 5): Ki 5.01187 nM
- MELK (maternal embryonic leucine zipper kinase): Ki 1.58489 nM
- PAK4 (p21 (RAC1) activated kinase 4): Ki 7.94328 nM
- PRKD3 (protein kinase D3): Ki 5.01187 nM
- RPS6KA3 (ribosomal protein S6 kinase A3): Ki 1.0 nM
- STK17A (serine/threonine kinase 17a): Ki 6.30957 nM
- STK3 (serine/threonine kinase 3): Ki 3.16228 nM

Compound: Kinome_1221
